Set: iron-sulfur cluster transfer complex
Species: Homo sapiens
Database: Enrichr library Jensen COMPARTMENTS
Set type: proteins located in a subcellular compartment
Resource: http://compartments.jensenlab.org/

Genes (48):
- NUBP1 (NUBP iron-sulfur cluster assembly factor 1, cytosolic)
- GLRX3 (glutaredoxin 3)
- CXCR3 (C-X-C motif chemokine receptor 3)
- IBA57 (iron-sulfur cluster assembly factor IBA57)
- MMS19 (MMS19 cytosolic iron-sulfur assembly component)
- CAMP (cathelicidin antimicrobial peptide)
- NFU1 (NFU1 iron-sulfur cluster scaffold)
- LGALS7B (galectin 7B)
- FECH (ferrochelatase)
- NDUFA2 (NADH:ubiquinone oxidoreductase subunit A2)
- CISD1 (CDGSH iron sulfur domain 1)
- ADSL (adenylosuccinate lyase)
- CIAO1 (cytosolic iron-sulfur assembly component 1)
- CIAO2B (cytosolic iron-sulfur assembly component 2B)
- CHST14 (carbohydrate sulfotransferase 14)
- FGFR4 (fibroblast growth factor receptor 4)
- FDX1 (ferredoxin 1)
- SUFU (SUFU negative regulator of hedgehog signaling)
- DNAJB1 (DnaJ heat shock protein family (Hsp40) member B1)
- GLRX5 (glutaredoxin 5)
- GLRX (glutaredoxin)
- ISCA2 (iron-sulfur cluster assembly 2)
- GLRX2 (glutaredoxin 2)
- HFE (homeostatic iron regulator)
- GAS6 (growth arrest specific 6)
- CXCL9 (C-X-C motif chemokine ligand 9)
- MDK (midkine)
- CIAO3 (cytosolic iron-sulfur assembly component 3)
- FOSL2 (FOS like 2, AP-1 transcription factor subunit)
- DEFB103A (defensin beta 103A)
- PRDX5 (peroxiredoxin 5)
- KDM5D (lysine demethylase 5D)
- APEH (acylaminoacyl-peptide hydrolase)
- CXCL14 (C-X-C motif chemokine ligand 14)
- ABCB7 (ATP binding cassette subfamily B member 7)
- FDX2 (ferredoxin 2)
- BOLA3 (bolA family member 3)
- FES (FES proto-oncogene, tyrosine kinase)
- FXN (frataxin)
- ISCA1 (iron-sulfur cluster assembly 1)
- SCGB1D4 (secretoglobin family 1D member 4)
- ASZ1 (ankyrin repeat, SAM and basic leucine zipper domain containing 1)
- DEFB103B (defensin beta 103B)
- ACO1 (aconitase 1)
- ALAS2 (5'-aminolevulinate synthase 2)
- HSCB (HscB mitochondrial iron-sulfur cluster cochaperone)
- ISCU (iron-sulfur cluster assembly enzyme)
- LGALS7 (galectin 7)
